nom1
Homo sapiens, Harmonizome dataset GeneRIF Biological Term Annotations

nucleolar protein with MIF4G domain 1. Proteins that contain MIF4G (middle of eIF4G (MIM 600495)) and/or MA3 domains, such as NOM1, function in protein translation. These domains include binding sites for members of the EIF4A family of ATP-dependent DEAD box RNA helicases (see EIF4A1; MIM 602641) (Simmons et al., 2005 [PubMed 15715967]).[supplied by OMIM, Mar 2008] (NCBI Entrez Gene Database, 64434)

Set type: biological term
Association: gene-biological term associations from literature-supported statements describing functions of genes
Measurement: association by literature curation

Genes (2):
- NOM1 (nucleolar protein with MIF4G domain 1)
- EIF4A3 (eukaryotic translation initiation factor 4A3)
